Organism: Mus musculus
Source: Gene Ontology annotations
Aspect: biological process
Evidence codes: IEA electronic annotation; ISO sequence orthology; ISS sequence or structural similarity

Genes annotated directly (3):
- Golph3 (golgi phosphoprotein 3): involved in, IEA; ISO
- Golph3l (golgi phosphoprotein 3-like): involved in, IEA; ISO
- Zdhhc15 (zinc finger, DHHC domain containing 15): involved in, ISS; IEA; ISO

GO term: protein targeting to Golgi apparatus
The process of targeting specific proteins to the Golgi apparatus. Usually requires an organelle-specific protein sequence motif or a protein modification (for example a palmitoylation).
Identifier: GO:0140450
Parent terms: is a protein targeting; is a establishment of protein localization to organelle
